Pathway: Carnitine synthesis
Species: Rattus norvegicus
Database: Reactome, Enrichment Map gene sets
Identifier: 10183873
Note: members projected from human orthologs

Genes (4):
Aldh9a1, Bbox1, Shmt1, Tmlhe
